GO term: positive regulation of JUN kinase activity
Species: Danio rerio
Database: Gene Ontology annotations
Description: Any process that activates or increases the frequency, rate or extent of JUN kinase activity.
Identifier: GO:0043507
Synonyms: positive regulation of JUNK activity; up regulation of JNK activity; up-regulation of JNK activity; upregulation of JNK activity
Parent terms: is a positive regulation of MAP kinase activity; is a regulation of JUN kinase activity
Aspect: biological process
Evidence codes: IDA direct assay

Genes annotated directly (1):
- axin1 (axin 1): acts upstream of or within, IDA PMID:17681137
